GO term: mitochondrial outer membrane
Species: Danio rerio
Database: Gene Ontology annotations
Description: The outer, i.e. cytoplasm-facing, lipid bilayer of the mitochondrial envelope.
Identifier: GO:0005741
Synonyms: mitochondrion outer membrane; outer mitochondrial membrane; outer mitochondrion membrane
Parent terms: is a mitochondrial membrane; is a organelle outer membrane
Child terms with annotated genes: cytoplasmic side of mitochondrial outer membrane (2); outer mitochondrial membrane protein complex (5)
Aspect: cellular component
Evidence codes: IBA biological aspect of ancestor; IDA direct assay; IEA electronic annotation; ISS sequence or structural similarity

Genes annotated directly (3):
- tigara (TP53 induced glycolysis regulatory phosphatase a): located in, ISS
- tigarb (TP53 induced glycolysis regulatory phosphatase b): located in, ISS
- tmem11 (transmembrane protein 11): located in, IDA PMID:39149412

Genes annotated directly: located in, ISS; IEA (14):
dnm1l, maoa, marc1, miga1, miga2, msto1, nme3, rnf185, star, stmp1, tafazzin, tomm20b, usp30, zgc:63569

Genes annotated directly: located in, IEA (39):
- abcb6a (ATP binding cassette subfamily B member 6 (LAN blood group) a)
- abcb6b (ATP binding cassette subfamily B member 6 (LAN blood group) b)
- angel1 (angel homolog 1 (Drosophila))
- armc10 (armadillo repeat containing 10)
- armc1l (armadillo repeat containing 1, like)
- bida (BH3 interacting domain death agonist)
- cpt1aa (carnitine palmitoyltransferase 1Aa (liver))
- cpt1ab (carnitine palmitoyltransferase 1Ab (liver))
- cpt1b (carnitine palmitoyltransferase 1B (muscle))
- dnajc11b (DnaJ heat shock protein family (Hsp40) member C11b)
- gdap1l1 (ganglioside induced differentiation associated protein 1 like 1)
- gpam (glycerol-3-phosphate acyltransferase, mitochondrial)
- hkdc1 (hexokinase domain containing 1)
- mapkap1 (MAPK associated protein 1)
- mavs (mitochondrial antiviral signaling protein)
- mfn1a (mitofusin 1a)
- mfn1b (mitofusin 1b)
- mgst1.2 (microsomal glutathione S-transferase 1.2)
- mtor (mechanistic target of rapamycin kinase)
- mtx3 (metaxin 3)
- nme4 (NME/NM23 nucleoside diphosphate kinase 4)
- pde2a (phosphodiesterase 2A)
- pgam5 (PGAM family member 5, serine/threonine protein phosphatase, mitochondrial)
- pi4kb (phosphatidylinositol 4-kinase, catalytic, beta)
- qtrt1 (queuine tRNA-ribosyltransferase 1)
- qtrt2 (queuine tRNA-ribosyltransferase accessory subunit 2)
- rmdn3 (regulator of microtubule dynamics 3)
- sh3glb1a (SH3-domain GRB2-like endophilin B1a)
- sh3glb1b (SH3-domain GRB2-like endophilin B1b)
- si:ch211-127i16.2 (si:ch211-127i16.2)
- si:dkey-32e23.4 (si:dkey-32e23.4)
- slc44a2 (solute carrier family 44 member 2 (CTL2 blood group))
- star2 (steroidogenic acute regulatory protein 2)
- stard7 (StAR related lipid transfer domain containing 7)
- synj2bp (synaptojanin 2 binding protein)
- tomm40 (translocase of outer mitochondrial membrane 40 homolog (yeast))
- tomm5 (translocase of outer mitochondrial membrane 5 homolog (yeast))
- vdac3 (voltage-dependent anion channel 3)
- zgc:172295 (zgc:172295)

Genes annotated directly: is active in, IBA | located in, ISS; IEA (8):
atad1a, atad1b, cisd2, fundc1, kmo, marchf5l, pld6, vat1

Genes annotated directly: is active in, IBA | located in, IEA; ISS (5):
mief1, rhot1a, rhot2, slc25a46, spata18

Genes annotated directly: is active in, IBA (7):
- boka (BCL2 family apoptosis regulator BOK a)
- lpin1b (lipin 1b)
- vps13a (vacuolar protein sorting 13 homolog A)
- bnip3 (BCL2 interacting protein 3)
- bcl2l16 (BCL2 like 16)
- vps13c (vacuolar protein sorting 13 homolog C)
- bnip4 (BCL2 interacting protein 4)

Genes annotated directly: is active in, IBA | located in, IEA (6):
- mfn2 (mitofusin 2)
- fis1 (fission, mitochondrial 1)
- bcl2b (BCL2 apoptosis regulator b)
- mffa (mitochondrial fission factor a)
- mief2 (mitochondrial elongation factor 2)
- mffb (mitochondrial fission factor b)

Shown not to apply (1):
- smpd5 (sphingomyelin phosphodiesterase 5): located in, IDA PMID:19429680

Further genes annotated to more specific terms (2):
- gck (glucokinase (hexokinase 4))
- tomm6 (translocase of outer mitochondrial membrane 6 homolog (yeast))
